Organism: Saccharomyces cerevisiae S288C
Source: Saccharomyces Genome Database phenotype annotations

Genes whose perturbation gives this phenotype (1):
- HSL7 (protein arginine N-methyltransferase): null, classical genetics, poor growth PMID:10407278; null, classical genetics, no growth PMID:10407278

Phenotype: resistance to chemicals: decreased (vanadate(3-))
Parent terms: is a resistance to chemicals: decreased
